Set: TG(22:4(7Z,10Z,13Z,16Z)/20:2n6/22:4(7Z,10Z,13Z,16Z))
Species: Homo sapiens
Database: Harmonizome dataset HMDB Metabolites of Enzymes
Link: http://www.hmdb.ca/metabolites/HMDB54793
Set type: metabolite
Association: protein-metabolite associations by manual literature curation
Measurement: association by literature curation

Genes (34):
- APOA1 (apolipoprotein A1)
- APOA4 (apolipoprotein A4)
- APOA5 (apolipoprotein A5)
- APOB (apolipoprotein B)
- APOC3 (apolipoprotein C3)
- APOE (apolipoprotein E)
- CD36 (CD36 molecule (CD36 blood group))
- CEL (carboxyl ester lipase)
- CES1 (carboxylesterase 1)
- CETP (cholesteryl ester transfer protein)
- CPT1A (carnitine palmitoyltransferase 1A)
- CPT1B (carnitine palmitoyltransferase 1B)
- CPT2 (carnitine palmitoyltransferase 2)
- DGAT1 (diacylglycerol O-acyltransferase 1)
- DGAT2 (diacylglycerol O-acyltransferase 2)
- LIPA (lipase A, lysosomal acid type)
- LIPC (lipase C, hepatic type)
- LIPE (lipase E, hormone sensitive type)
- LIPF (lipase F, gastric type)
- LIPG (lipase G, endothelial type)
- LPL (lipoprotein lipase)
- MGLL (monoglyceride lipase)
- MOGAT1 (monoacylglycerol O-acyltransferase 1)
- MOGAT2 (monoacylglycerol O-acyltransferase 2)
- MOGAT3 (monoacylglycerol O-acyltransferase 3)
- MTTP (microsomal triglyceride transfer protein)
- P4HB (prolyl 4-hydroxylase subunit beta)
- PLB1 (phospholipase B1)
- PNLIP (pancreatic lipase)
- PNLIPRP1 (pancreatic lipase related protein 1)
- PNLIPRP2 (pancreatic lipase related protein 2 (gene/pseudogene))
- PNPLA3 (patatin like domain 3, 1-acylglycerol-3-phosphate O-acyltransferase)
- PNPLA4 (patatin like domain 4, phospholipase and triacylglycerol lipase)
- SLC27A1 (solute carrier family 27 member 1)
